Organism: Homo sapiens
Source: GenCC gene-disease validity submissions

Genes (1):
- CYFIP2 (cytoplasmic FMR1 interacting protein 2): strong (autosomal dominant, Illumina) PMID:11438699 PMID:25432536; strong (autosomal dominant, Labcorp Genetics (formerly Invitae)) PMID:29534297 PMID:29667327; definitive (autosomal dominant, G2P) PMID:29534297 PMID:29667327

Disease: developmental and epileptic encephalopathy, 65
Identifier: MONDO:0033374
